Structure: AVFR nucleus
Species: Caenorhabditis elegans
Database: Alliance of Genome Resources curated wild-type expression
Description: nucleus of cell AVFR.
Identifier: WBbt:0008356
Parent terms: is a anatomical entity; is a Nucleus; part of AVFR

Genes expressed here (1):
- pdfr-1 (Calcitonin receptor-like protein 1): (Nematoda Life Stage, in situ reporter) PMID:23143519
